Organism: Homo sapiens
Source: Harmonizome dataset GAD Gene-Disease Associations
Set type: disease
Association: gene-disease associations curated from genetic association studies
Measurement: genetic association by data aggregation from genome-wide association and other genetic association studies

Genes (4):
- AMPD1 (adenosine monophosphate deaminase 1)
- ADRA2C (adrenoceptor alpha 2C)
- NOS3 (nitric oxide synthase 3)
- ADRB1 (adrenoceptor beta 1)

Gene set: congestive heart failure
Heart failure caused by dysfunction of the MYOCARDIUM, leading to defective cardiac emptying (contraction) or filling (relaxation).. Failure of the heart to pump a sufficient amount of blood to meet the needs of the body tissues, resulting in tissue congestion and edema. Signs and symptoms include shortness of breath, pitting edema, enlarged tender liver, engorged neck veins, and pulmonary rales.|Heart failure involving the LEFT VENTRICLE.|Heart failure involving the RIGHT VENTRICLE.|A heterogeneous condition in which the heart is unable to pump out sufficient blood to meet the metabolic need of the body. Heart failure can be caused by structural defects, functional abnormalities (VENTRICULAR DYSFUNCTION), or a sudden overload beyond its capacity. Chronic heart failure is more common than acute heart failure which results from sudden insult to cardiac function, such as MYOCARDIAL INFARCTION.|1. inadequacy of the heart so that as a pump it fails to maintain the circulation of blood, with the result that congestion and edema develop in the tissues; SEE ALSO forward heart failure, backward heart failure, right ventricular failure, left ventricular failure. SYN cardiac failure, cardiac insufficiency, congestive heart failure, myocardial insufficiency. 2. resulting clinical syndromes including shortness of breath, pitting edema, enlarged tender liver, engorged neck veins, and pulmonary rales in various combinations.|Heart failure accompanied by EDEMA, such as swelling of the legs and ankles and congestion in the lungs. (Experimental Factor Ontology, EFO_0000373)
